ZNF318 (zinc finger protein 318)
Homo sapiens, TFLink, small- and large-scale evidence

Targets (1433):
EIF4G3, CATSPERD, RPL31, ZNF771, PLD1, CD70, RHCE, ZNF778, NADK, ZDHHC6, E2F6, CASC3, ZNF451, SLC39A8, ATG3, TMOD3, WDR5B, SLC26A8, ACOX2, TMEM53, ST13, ADGRE5, SLC3A2, PPP3CA, C12orf57,
KRABD3, MAF, ABCE1, SHISA5, ZNF574, KCNH8, EPS15, DTL, SPAG9, TBC1D32, LSM5, ABT1, GBE1, HNRNPA0, KRT8, SAE1, NKIRAS1, U2SURP, SIRAL2, TCEANC, ACYP1, TBC1D16, RNFT2, COQ4, ANP32E,
FBXL13, COG4, RIGI, NIPA2, ZCWPW1, SELENOK, ZCCHC24, MSH5, CLASP2, PNPLA4, CHD1, NR1D1, PCYOX1L, CDK5, BCL3, TBX18, LINGO1, ZC3H10, SP110, ISY1, EIF4E, OGT, FBLN2, HES4, CASS4,
TDH, CLK1, MRPL48, HIVEP3, PARP10, MCCC2, GABPB2, FEM1A, PDXK, MED20, PDGFB, GPI, SNRPE, H6PD, HEMK1, EFHB, SRP54, PPIH, NAGLU, POPDC2, GLG1, MAD2L1BP, VAT1, ELL2, EEF1G,
PER1, BANF1, CCDC8, AP2B1, TYROBP, PPIL3, CCL27, GADD45B, PARP14, ZC3H6, RPL7A, BRD4, NUP54, LIN52, HOMER1, MFAP4, FCRLA, SMARCAD1, CHLSN, LIAS, TRAPPC14, NHLRC2, PLEKHA4, CCDC42, MELTF,
NAT10, MTFR1, INO80C, SHLD2, PRDX5, PCLAF, RPS24, POLE3, SQSTM1, SUCLA2, NBEAL1, RPL37, NOS3, CTCFL, RPS15A, MPV17, ZFX, PARN, CREB3L1, TIMM44, IDS, FOSB, ACAD9, GTF2A1, MPG,
SSBP1, ZC3H7A, LRRC41, SERTAD4, MGAT5, SARDH, SNX25, BRCA2, ZFYVE16, GYPB, CENPQ, SCAF4, FBXO8, EPS15L1, RSRC2, ARL4A, BCAT1, DAPP1, PRKAG1, LGI4, FRAT1, MCM5, RUFY3, CCN1, ZNF655,
ORMDL3, RIOK2, KDM6B, GET3, TSC1, KMT2E, SCFD2, G0S2, RBM25, COLGALT1, CLCN6, TENT5B, MCCC1, SEC24C, MED22, GIN1, HPS5, RPS9, TBL1X, PCGF2, HRC, PPIG, CLCN3, SLC45A4, IRF2,
TPP1, USP49, RPS14, SSC5D, WRNIP1, PCBP2, SLC67A1, TMEM154, GNG5, AVL9, HNRNPH2, PRSS16, RPL23, KLHL40, LRIG2, SPATA1, ECH1, AMMECR1L, IFIT5, LYN, NNMT, ARID2, BHLHE40, VWA7, PATL1,
PES1, HIVEP1, RPS6, SLC23A1, SCYL3, SUPV3L1, PTK2, TACC3, NMI, MX1, SCN9A, CCNG1, TM2D3, MYO9B, ORC4, RNPS1, RPL34, DYNLL2, IFI6, NFKBIL1, ZSCAN30, MRPS18B, UBE2F-SCLY, VWA8, DHX29,
RPL27, GDPD4, SPTBN4, AJUBA, LZTS2, RPS26, ADGRL1, TMBIM1, UPK3BL1, KRT18, PTPRF, RUFY2, BACH1, COXFA4L2, ZNF280C, RBM43, LRRC3C, FBXL9P, TFE3, RCC2, CD63, GCAT, BCKDK, NSUN4, SLC25A10,
KNTC1, RASGRP3, RBL1, ENAH, FBXO45, RESF1, LAMP1, NSL1, APOOL, YARS1, WASL, C3orf86P, TXN, APOL1, REXO4, HK2, PPIP5K2, PRRC2A, NR4A3, APOBEC3C, RPS3A, GNGT1, MARCHF6, SLC25A6, MICALL1,
STIL, SPACA6, PACSIN2, OGG1, HOXB9, UBE2B, KDM5C, GNL1, RPL7, EEF1A1, ILF3, SMARCE1, NDUFAB1, VAMP2, UBE2I, KLHDC8B, KIAA0319L, RPL3, RUNX1T1, CDK16, RPL35, RIOK3, NFIX, PLAU, RPA3,
ILKAP, INO80, PKM, CDK12, FCHO2, USP9X, SPG7, DCPH1, LPXN, STRN3, RGL2, STX2, GDF11, BRD2, THAP6, KLF6, SERINC5, FAXDC2, WDR75, RAB5B, AIG1, NCK2, BTK, ANXA2, PPP1R13L,
ITM2C, USE1, GLA, PRDM10, TMSB4X, PLXNB2, PPP1R9B, SAT1, GYPE, VWA5A, STAT2, EIF1AD, BTBD19, EIF2AK3, NCBP1, SLC19A2, TM2D1, TRIM2, ZNF718, ERO1A, MACC1, RDH10, MRPL1, ATP6V1F, USP3,
TNFSF9, ITPKC, ANO8, B2M, UFSP2, GSTCD, MFSD11, VTI1A, ERVFRD-1, SLC49A4, IRF2BP2, CLN8, GOLT1B, TRIB3, ZNF217, BSG, NEU1, DSCR4, RPL15, RBM8A, ZNF616, BLVRA, CCRL2, EHD1, GOLGB1,
CAMK2D, PFKFB2, NFKBID, SACK1G, SEL1L3, CCT7, RSAD2, RAC2, RPL17, DUSP10, SLC7A8, TFAP4, ATPAF1, ATP6V1D, GCSAML, FAM13A, GUK1, TMEM260, RBCK1, RAD17, MICALL2, PLEKHB2, SREBF1, ZFAND3, SYCN,
GABARAPL1, ARID5A, PLAAT5, TOR4A, GTF2H1, RPL37A, CYREN, DTX3, PNPLA1, H2AC21, MBD5, GABARAPL2, LEMD2, LOC730098, TUBB2A, SKIDA1, PSMD5, ATP1B3, KLHL22, DUSP1, RPL17-C18orf32, SEC31A, EPC1, ARID5B, DDIT4,
GPBP1L1, YBX3, SLC7A11, KAT2B, CCDC150, PARP12, MBNL1, LAMTOR5, LONRF1, ODC1, HNRNPK, ZNF417, IP6K2, LY96, RIF1, ANKRD1, DNASE1L3, DDX59, SF3B6, DMAC2L, STAT6, ZNF830, RPAP3, POLR2M, ERC1,
PSMB3, GCLM, TAPBPL, TNFAIP3, SLC6A6, ACVRL1, SRRT, MAP1LC3B2, NFKBIE, FKSG62, LSM14A, CUX1, GANC, EPOR, SIX5, TMEM120B, ARHGAP9, ZNF280B, SLC5A11, RPS18, SOCS2, SMIM20, SACK1A, NSUN6, SPTY2D1,
MAT2B, ERP29, UBE2O, KIF5C, HES1, KCTD20, BTN3A1, AQP10, IGF2BP3, SYF2, MORF4L1, CHD2, ACBD5, MEPCE, ZMPSTE24, CUTA, RPL24, ERAP1, MSMO1, EIF6, ANXA4, CDK11B, DEDD, RPL38, NOL8,
DXO, CFAP107, PRKAB1, KBTBD4, PIP4P1, KIF2A, MYH9, FAM174B, IFI35, CDCA7, FAM53C, RPL4, SLC41A2, ALDH5A1, SDSL, KAZN, PABIR1, FXYD2, RBMXL1, DLAT, ISG20, JMJD1C, SLC4A1AP, IGF2BP1, CXCL2,
RAD52, CTNND1, ANAPC16, OBSL1, ZBED8, FUT3, PSMA3, TUBA4A, SLC25A33, CENPW, SOCS1, MED6, GADD45A, POLR2J3, ANKRD53, RHOBTB3, CSRNP1, CRKL, PSMD9, FEM1C, NOP58, ATP2B4, KCNC3, MRPS10, RFX5,
MLH1, MTHFR, KRTAP2-4, PAQR3, HNRNPUL1, STRIP1, FTL, SLC2A1, CFAP96, TRIM69, ANAPC5, ADARB1, SAMD4A, CALM2, TMEM248, RIC1, SPI1, SFT2D3, CCNI, RPL6, IRF2BPL, CAND1, CREB5, CLTC, PUM1,
TOB1, ALKBH7, BAIAP2, LAPTM4B, MAPK1, SLC35A5, SPRYD4, BTF3L4, PEAK1, HMG20A, ZC3HAV1, GREB1, ZRANB2, ZFR2, ACIN1, CALM3, SLC9A1, TXNIP, SETD7, FOXP1, EMP3, KICS2, ORC1, ALDH1A2, SRP72,
WBP4, COL16A1, BEST1, VPS11, ILRUN, LRBA, FCHSD2, KLHL6, MRPL27, DNPEP, KMT2D, SBNO2, KRTAP10-5, CD59, DMXL2, AMOTL1, DUSP13B, SLC50A1, HSPA5, MTTP, SDE2, PSAP, FOSL2, RBM48, CLIC2,
CALU, RERE, ZNF821, HJURP, PURG, ABCF1, ZNF510, ZBTB37, CD55, KDM5B, IL15RA, YPEL5, EME1, RMDN3, MSRB1, TBC1D4, CENPP, NFE2L2, LAPTM4A, MAP3K7, RRAS, TRPM4, CEP85, HEXIM1, RPL11,
CMTM3, CALB1, YWHAE, CDC42SE1, ODR4, NOP16, GOLGA3, DDX39A, TCF3, DENND4A, RAB42, LRIF1, PMEL, TSC22D4, ADAMTS6, ZNF408, SRSF3, MLLT10, DAPK1, GATAD2A, N4BP2, GAPDH, NGLY1, ATF1, ABCB9,
SP140L, POLR3A, BYSL, ACYP2, RPL5, RECQL, AIFM1, S100A2, BTG2, ARHGAP1, PTBP1, PICALM, USF2, CDA, KDM3A, RMC1, MDGA1, SCFD1, TM4SF19, ECE1, APOL2, LY6K, HSD17B11, ABCG1, CLASP1,
KNL1, TRIB1, CEP44, INAFM1, GYS1, B3GNT8, TNPO3, SF3B3, NBN, SLC33A1, ETFB, ATAD2, TIMM17A, HK1, PTMS, CASP8, SNX8, CLEC2B, ZNF138, ST7, PI16, RPS15, SEPTIN6, ATP2C1, ID2,
ANAPC10, MSANTD3, PLEKHH3, ZNF891, DBF4, MED8, DDX18, TIPE1, ITPR1, USF1, COX20, FHDC1, HNRNPR, SIRT1, RAB7A, VPS52, SLC18B1, ARHGEF2, TRIP6, MAU2, SLC6A19, STON2, PTPN23, WDR76, OAS3,
ABCC3, DDX42, PXN, NCLN, ENTPD6, CITED4, SZT2, TPM4, PIP5KL1, LINS1, MORF4L2, ZC3H15, SIAH1, RNF44, COMMD1, ELOVL6, TUBGCP3, POLB, RXRB, TBKBP1, AGPAT4, HSPBAP1, MCL1, KAT6B, RALGDS,
PSMB9, NAA50, CARHSP1, PDE4A, NDUFA2, FAM186A, PPP1R10, UBC, ERAP2, ISLR2, TRIM67, TGIF1, SLC48A1, CRTAP, FBXO5, STARD4, EHBP1L1, CEP192, STAT1, BIN1, ING5, SCAP, CREM, CYTH4, H2BC21,
ISG15, GABARAP, ID3, ZNF335, NPW, SEC13, SMPD1, ZNRF3, ISG20L2, MAGOHB, TAF1A, EIF2S1, DDX21, DNAJB2, LARP1, CMSS1, ESYT1, TAF13, PEX13, RHBDF1, H2AC20, UQCRH, EPM2AIP1, E2F3, VPS54,
PLA2G6, GDF15, UBXN6, HJV, TMEM18, WASHC2C, TRUB2, C6orf52, GFI1B, MITD1, MYEOV, TMEM100, LNPK, MBTD1, ZFR, RENBP, NRG4, PHB2, ZSWIM8, CTSB, NACC1, DPY19L3, CALM1, TSR2, TCP11L2,
CBX3, KDM1B, ALDH6A1, C2orf68, ASIC4, SCAF1, DRC9, REV3L, NUS1, PRR3, ARIH1, DIPK1A, SECTM1, NUB1, ZNF669, RPL13, THADA, ANKUB1, POLR1G, XPNPEP3, ATF6, C1orf116, MYL4, RPS3, HPS6,
PPM1K, SLC1A5, PRMT1, NPIPB2, CTH, SNAP29, ARPC5L, FAM241B, TMSB10, BLOC1S3, RPL9, CCNG2, SMAP2, APOBEC3D, RPS8, RMI2, NABP1, PC, CNOT6, SEC22B, LDLR, GRK2, CHPT1, WDR43, KMT5C,
RPS10, PRPF38A, SEPTIN8, PARP9, THAP4, ADO, PEX1, TBC1D25, THAP9, LOC402624, GYPA, SORBS1, DHRS3, PCID2, CKS1B, CASK, PABIR3, TPR, CALCOCO2, H2AC6, NRDC, ATP6V1G2, PRADC1, ATP6V1G1, IKBKG,
YWHAQ, NEB, ZBTB21, RNASEL, TRAPPC1, UBE2D3, NAPEPLD, NCSTN, MYL12B, PSMB7, SCIN, ZEB2, PLK3, TMEM132A, ANKRD13C, TM9SF4, MAPK6, RELN, ZBTB38, MIDN, CLPTM1, SUPT16H, ANKRD24, HSP90AB1, WASHC2A,
EHBP1, C9orf72, EIF2S3, CCDC6, SYCP2L, METTL25, OSER1, DDIT3, MDM4, NOCT, DMWD, CHTOP, ARL5B, EP400P1, GHRL, PITHD1, ZSCAN12, ZBED1, OGDH, VPS13C, ZCCHC2, IARS1, STAG2, CDKL3, KRTAP2-3,
QPCTL, RPL36, BRD7, TRIM25, RPL35A, WDR81, NAGK, PTPA, SREBF2, DLG2, VPS37B, FBN3, SON, ALKBH1, CLDN7, USP36, FAM228B, FLT3LG, SYNGAP1, FLCN, CENPL, GNLY, ENO3, SRXN1, AGTPBP1,
IGF1R, USP6NL, RACK1, PLAAT4, TFRC, AKR1A1, H1-0, WDR53, SLC2A14, NFKB1, FOXA1, BTN3A3, HMBS, POLDIP3, SCAF11, SLAIN2, BRWD1, NKD2, UBQLN1, STAT3, MYO18B, COPS7A, FCRLB, YIF1B, TRAPPC9,
CELA2A, ZNF275, S100PBP, CDYL, MIDEAS, NFIA, FCHO1, TAP1, SLC12A8, NR1D2, ADSS1, MEIS2, AMPD2, EPB41, ADAMTS14, CSF3R, RIMBP3, ERMARD, RBM39, BTN2A2, NDUFS3, PUS10, CTDSPL2, PRR7, GORAB,
TAGLN2, TMEM116, WIPI1, RFX2, CTNNA2, ABHD12, EIF4ENIF1, JUND, AMIGO2, DCLRE1A, B3GAT3, TOMM5, CLIC4, MED15, PBX2, NQO1, PAK1IP1, RPS6KC1, RUSF1, CTTN, RGS20, EVL, ZC3H12A, HDDC2, DAXX,
MMP19, EGR3, KLHL41, ATP8A2, C17orf75, TMEM87A, IQGAP2, TMEM87B, OSGIN1, TMEM140, RPL36A-HNRNPH2, SLC51A, PLCB1, ZBED8L, C2CD2L, ZNF841, SMG7, PSMB8, EIF2S2, HECTD3, HLA-DMA, AKR1D1, SCARB1, H3C1, NKIRAS2,
SSBP2, MRPS16, CP, RPAP1, TRA2B, CFL1, RCAN1, NR4A1, GUSB, AFG2B, OTUD5, WDR1, HIF1A, RPS10-NUDT3, CARS1, CD163L1, KLHDC9, LCORL, TTI2, MADD, WDR45, IL1R1, VPS29, NFX1, RCSD1,
WDR25, TSPYL1, SNRPB, BAG6, TWF2, TRAJ7, MEF2C, SLC38A1, MSLNL, DHDDS, KYAT3, TMEM208, USP28, DDX3X, ZNF687, GP6, SUPT7L, GNL3L, FAM184A, ARL6IP5, MUS81, ACP5, ALG9, PJA2, BCL10,
SMARCA2, DEDD2, UCP2, KIFC3, ZDHHC17, ARAP3, BPHL, ARFGEF2, TSEN34, TRIP4, NUCB2, MTFR1L, TRABD2A, RPL41, ANXA1, DZIP1L, TTC39A, APBB3, COTL1, ELSPBP1, RAP2B, ZNF512, RPL26, RHOT1, CCDC47,
ATF7IP, RBM3, PRTFDC1, ATXN7L3B, ZAR1L, NSMAF, WDR74, SHBG, BRSK1, ISL2, DSCR8, RCOR1, ACSM3, TRMT1, CRPPA, ANKRD11, UBE2F, OSBP, TMC8, GBA1, MVK, HSPBP1, UNKL, FMC1, ZBTB35,
TNFRSF10B, VIM, ATP6V1A, LBR, ALAS1, SEH1L, IVNS1ABP, LTBP1, DNHD1, CFAP20, ACSM4, IFIT3, BATF2, TMEM259, BBC3, XPO6, CENPT, VIPR2, PAXBP1, RBKS, BCL2, MDM2, SCT, ZNF83, TIMM9,
JUN, CSF2RA, TMEM144, CLIP1, AXL, CNOT7, TRPV2, CCSER2, SPRED2, ADGRG3, TRAPPC6A, SLC13A3, CITED2, RAB11FIP1, SUGP2, CD164, DLX4, ZNF165, APOLD1, PLIN3, ZBTB17, VMP1, WDR36, SIRT4, BLOC1S6,
MAST2, NR2F6, MOK, H2BC15, STX4, AP4E1, PGPEP1, PTCH1, EIF4G2, ATP8A1, G6PC3, CARD10, NRSN2, TMEM41B, GTPBP2, ATP6V0A1, AP1G1, MTBP, ATF3, MPDU1, CCT6B, TEPSIN, CEP63, PCNP, KIAA0586,
IKZF4, GLRX5, FN1, YTHDF2, ADAR, UTP25, CHMP1B, MMUT, HOXC13, EI24, ANXA11, BCL6, DUSP16, LGALS1, DMTF1, SPINK4, ATP6V1G2-DDX39B, PATL2, SNRPG, DCTN6, NEDD4L, HBP1, WDFY3, MAN2A2, AHI1,
STK40, NCOA7, HDAC6, C9orf43, ZNF460, ANKRA2, PRELID1, ARHGAP11B, INHA, ABHD2, ZBTB10, ATF4, MDC1, WDR62, FAM111A, DYNLT4, DNAJC7, MEMO1, UTP18, TMEM221, CTTNBP2, ZNF300, BZW2, ZC3H4, NCDN,
NAPA, KAT5, PCK1, RAB34, SPAST, PIGM, THAP8, SLC35E2A, RIMOC1, ZNF432, ZNF561, TNFRSF19, UCN3, ITGB5, RPL32, TNPO2, NECAP1, MAFK, KCNH2, RMND1, LAMTOR1, RPL10A, GARRE1, RPL29, AKNAD1,
CCND2, CSNK1D, CYTH1, MTMR4, COPZ1, MYB, SPTA1, RFC2, NUP155, KLK1, MBD6, ZWILCH, HID1, TCN2, RMI1, TFB1M, ESAM, GCDH, CCNT2, CHCT1, ZNF292, APOL3, CCDC43, RPL7L1, PPP1R15A,
CHMP3, RPS7, HPGDS, COA6, DHRSX, TVP23B, FAH, COPA, DCAF6, ZBED5, PDE6G, INSIG1, MYL12A, YPEL3, ARG2, TRIM11, GARNL3, H4C1, KRT17, ELF1, RAB30, MFAP3L, TNRC6C, S100Z, DDX39B,
TBC1D13, RBBP5, RRAGC, RAB5A, FOXK2, EEIG2, TBC1D15, TNS1
